Gene list: SH4_SKIN
Species: Homo sapiens
Database: Harmonizome dataset CCLE Cell Line Proteomics
Description: Melanoma cell line (Cancer Cell Line Encyclopedia)
Link: https://depmap.org/portal/cell_line/SH4_SKIN
Set type: cell line
Association: gene-cell line associations by differential expression of genes across cell lines
Measurement: protein expression by mass spectrometry

Genes (330):
UNK, PPP1R9A, ZNF91, MELK, SERPINF2, SDC4, APBA3, NPM3, CHEK2, ZC3H8, ARHGAP45, APC2, ULBP2, ATP11A, QNG1, XXYLT1, SMN1, PLEC, KCNN4, KCTD9, MUC5B, CACNA2D1, KMT2B, NT5C, HLA-DRB1,
PSMC3IP, EMG1, NSMCE2, TSC22D3, GDAP1, ORC6, IFT52, CLSPN, NDUFB7, FKRP, NDUFA12, LTBP2, TNFRSF10B, MED30, ZNF609, ECT2, ZNF668, CDK9, BAZ1B, MAP4K4, SPIRE1, HAUS2, EME1, XIAP, IRS1,
HSPA6, PYCR2, RAB30, USP5, TTC39C, RHBDD2, SUCLG1, LRP1, RNASEH1, CD46, NASP, HARS1, SHCBP1, IMMP1L, PSME3, PARP16, HNRNPA3, ADGRA3, ALAS1, DTWD1, SSH3, HEXB, IL18, ORC3, AKTIP,
NUMA1, ZFAND3, TMT1A, LARP6, SPEN, DLG3, KLF16, POLD2, INSR, PDZD11, CHPF2, NUDT1, NPEPPS, SLC44A2, LZIC, DCAKD, UXS1, YOD1, KGD4, ARID3A, CNTN1, BCL9, ZC3H13, MYO5A, MAGEC1,
DHRS1, RPS21, CPNE3, NCR3LG1, LMBR1, FBXO21, RETSAT, DGKH, ELOC, FDX2, ATP5PB, C2CD2, YDJC, RAB43, SPINDOC, DDR1, MYH7B, LRCH3, SVBP, RBM4B, SEPTIN9, FOSL2, APOL1, ABCA3, USF1,
NR2C2AP, ECHDC3, CNOT12, COPS6, NAE1, RBM15B, LLGL2, DPF2, C1GALT1, IMPDH1, RNF34, MAP1LC3B2, IQSEC1, SLMAP, PDE2A, KDM5B, AQR, MAF1, TUBB2A, PLAA, ZNF446, MMP1, EXOSC4, ALDH7A1, CDK6,
ZBTB1, WRNIP1, WDR75, ARFIP2, TXNRD1, PON3, FBRS, JAK3, PNPT1, GPRIN3, CTU1, XAB2, ADCY3, BOLA1, DCAF5, SIK3, PAFAH1B3, LRRFIP1, CHD3, RASSF1, TTC7A, LUC7L2, PTAR1, KHDC4, ECHS1,
IL27RA, DNAJC8, DNAH3, ABCC3, STXBP1, RND3, DUS2, EMC4, CALCOCO2, GPSM2, ATXN1, SEPHS1, SLC30A9, TRIM13, ATXN7L3, NFE2L1, ZNF282, BPGM, PVR, CTU2, CT45A5, COPG1, XPO5, RTN4IP1, ZNF444,
KANSL1, F2R, CHCHD4, EIF5A, UBQLN1, KRT17, ARCN1, TBL3, STON2, DYNLT1, LSM14A, EXOC4, TBC1D24, ALG5, COLGALT1, CNIH4, TOM1L1, OGA, SSRP1, SAMD1, OSMR, PREP, C1orf174, POLDIP3, WASHC5,
ENAH, THOC6, CDK2AP1, ISG20L2, RPLP2, PBX2P1, RBM7, DSN1, PRPF4, CHMP5, LSP1, CDK19, XPO7, TTC33, HK2, MLXIP, GTF2B, AHCTF1, PPP4R1, BMP2K, WDR19, CCDC85B, PHF3, OLA1, TAPBPL,
FZD7, LAGE3, H2AC18, E2F3, ACTN1, ULK3, DGKZ, SMS, ATM, TRIP4, NIT1, FBXO11, CRIM1, RBM33, MZT1, ADISSP, CTSV, CDAN1, UBL4A, RAB33A, PIN4, TLK2, CLTA, LIMD1, CHMP4A,
DOLPP1, NTAN1, PLAAT3, RCSD1, ERCC5, DSCC1, ZNF362, MYL3, SERPINB8, MACF1, CCDC61, EMC3, ATP6V1B2, PRC1, OGFRL1, CALD1, SLC35C1, AKAP9, EIF3G, HTATSF1, TDRKH, INSL6, NHEJ1, ENTPD5, ZFTRAF1,
C19orf25, MECOM, UPF3B, KANK4, PRR14L, DIP2C, DNAJC11, PNPLA4, CCDC14, MPHOSPH6, RBMX, CCT3, PANX2, TMBIM6, PELI3, TMEM222, MINPP1, MRPS5, ATE1, MAPK7, AHSG, PTPRA, FAM219A, C5orf24, SAP30BP,
CUEDC2, SLC25A25, POU3F3, MED13L, COX7B
